Carotid_body
Homo sapiens, Enrichr library Jensen TISSUES

Set type: genes or proteins expressed in a tissue or cell type
Resource: http://tissues.jensenlab.org/

Genes (14):
ASIC3 G3V173 KCNC4 KCNK3 KCNK9 KLK8 P2RX2 P2RX3 PGLS PHOX2B SDHAF2 SDHC SDHD SNAR-F
